Organism: Homo sapiens
Source: ChEA3 tissue library, fibroblast
Content: genes co-expressed with the factor in samples of this tissue

Co-expressed genes (300):
SHISA8, CDX2, PDX1, EN2, PRDM13, LBX1, BARHL2, POU4F1, NKX2-4, RPS2, HOXD13, E2F6P4, SPDYC, CLEC4F, DUSP15, HEY1, RHOXF1P3, SPINK2, RADX, NKX2-5, HAPLN2, HOXB9, AMOT, SMIM45, ZNF768,
CD207, ESX1, RP6-24A23.6, CA2, GBX1, SLAIN1, IRS4, NUP62CL, FOXC1, CEBPA, CYP4F32P, HS6ST2, ZNF703, FLT4, RPS4X, KCNJ4, PRRT4, CA8, ZCCHC12, BCOR, DIPK1B, LONRF3, TSC22D3, MAPK8IP2, CKB,
CBY2, RPL39, CKMT1B, RHOXF1, FOXN4, GSTM3P1, GPR27, MAGEB18, JAG2, MAZ, RHOXF1P1, DADB-110M10.7, XXBAC-BPG32J3.19, EEF1A2, CDC25A, BEX2, NUP133, PARP1, HELT, PNMA8A, PYGL, ZNF711, CSPG5, RASGEF1C, OLIG1,
TUBBP5, PRSS30P, RAC3, CDC7, RNF40, HPCAL4, UNCX, DUSP9, RBM11, HES4, RPL4, RPRD1A, AP000936.1, IGLVIVOR22-1, NHLH2, TOMM20, ATF4, GOLGA2P7, PDXP, DPYSL5, RPL41P2, BMP7, MAP7D2, CSNK1E, EEF1G,
LY6H, ZNF24, CRYGD, H1-0, ASPNAT, DHX30, HDAC1, CEBPG, CKMT1A, AMBN, COQ8A, GPC3, RNF138, BRSK2, EZHIP, KRTAP19-1, H2BW1, HLA-C, BEX5, DMRT3, FAM199X, GDI1, SOWAHA, MAGEA2B, ENHO,
CDT1, RAB6B, SCML1, FOXRED2, RP11-364B14.3, KLHL14, GTPBP1, DHFR, EEF2, EMD, NRARP, CRHR1, ISYNA1, FBXL21P, HLA-B, PODXL2, KDM5C, HOXC13, TP73, SLC44A5, DACH1, SNX10, YARS1, ADCK2, EFNA3,
ZBBX, SYNGR4, MNX1, ZNF503, EXO1, PROK2, TLX3, DDX17, CDS1, OLIG2, PRR14, TMEM74B, TBC1D4, ST13, B3GNT3, MAPK15, PPP1R8, PAN2, DENND11, RRAGD, PPFIA3, ZDHHC11B, EPOP, AK2, DOCK3,
ATP6V0E2, GLO1, RAP1GAP, RPL29, AL589743.1, RPL36A, ALDH5A1, WNT6, NKX1-1, SLC35D3, C2orf72, RHPN1, RACK1, CCDC117, PYCR2, RPA2, TRAV19, DEAF1, MIEF1, MAGEA2, CPLX1, HS6ST3, NOXA1, SEPTIN3, CDK16,
MAGEB2, HOOK1, GLA, SBF1, NUP205, KCNK13, EMX1, TMEM132E, LRFN1, SUSD4, ATF3, H1-10, CSAG3, ABCA3, COL2A1, PLS3, LONP1, EPB41, LMTK1, TAS2R2, LHX6, TRIM9, CALCB, UBQLN1, FBXL19,
LRATD2, DERL3, LRRC4B, MYO3A, REEP1, MPP2, HMGN1, RBBP4, COCH, USP1, STOX1, CYFIP2, PNMA6A, NUP210, VARS2, ENO2, TPPP, BRD2, TAF5L, ZBTB33, TMUB1, RP5-862P8.2, CRTAC1, ZNF664, HOXD10,
CRYGFP, PCSK1N, MYBL2, CYP4F33P, ZBTB10, HID1, SERBP1, ABCC8, KHDRBS1, SNAP91, NBEAP3, BRSK1, ATP8A1, RPSA, IRF2BP1, CNTFR, GRK6, ERO1B, ARF1, AC073464.7, FOXA1, MGAT3, RMND5A, FAM171A2, KLHDC3,
SCAMP5, RPL18, AFDN, CRKL, ADGRB2, HLA-A, ZNF282, TMEM106C, CDKN2A, CADM4, LMTK3, COL25A1, MZT1, CALM3, DIS3, RPS6, ATPAF1, CTNNB1, PICK1, MAP3K10, ARRB2, RPL8, CCSAP, FEM1B, RNF187

Transcription factor: HMX1 (H6 family homeobox 1)
